Organism: Xenopus tropicalis
Source: Gene Ontology annotations
Aspect: cellular component
Evidence codes: IBA biological aspect of ancestor; IEA electronic annotation

Genes annotated directly (1):
- brk1: part of, IEA; IBA

Genes annotated directly: part of, IBA (9):
- cyfip1 (cytoplasmic FMR1 interacting protein 1)
- nckap1 (NCK-associated protein 1)
- wasf1 (WASP family member 1)
- abi1 (abl interactor 1)
- abi3 (ABI family member 3)
- wasf3 (WAS protein family member 3)
- wasf2 (WAS protein family member 2)
- nckap1l (NCK-associated protein 1-like)
- abi2 (abl-interactor 2)

Shown not to apply (1):
- cyfip2 (cytoplasmic FMR1 interacting protein 2): part of, IBA

GO term: SCAR complex
A pentameric complex that includes orthologues of human PIR121, Nap1, Abi, SCAR, and HSPC300 and regulates actin polymerization and/or depolymerization through small GTPase mediated signal transduction.
Identifier: GO:0031209
Synonyms: WAVE complex; WAVE regulatory complex
Parent terms: is a protein-containing complex; part of cytoplasm
